Organism: Arabidopsis thaliana
Source: Gene Ontology annotations
Aspect: molecular function
Evidence codes: IBA biological aspect of ancestor; IEA electronic annotation

Genes annotated directly: enables, IEA; IBA (4):
AT4G33070 AT5G01320 PDC2 PDC3

GO term: pyruvate decarboxylase activity
Catalysis of the reaction: a 2-oxo acid = an aldehyde + CO2.
Identifier: GO:0004737
Parent terms: is a carboxy-lyase activity
